Organism: Homo sapiens
Source: GenCC gene-disease validity submissions

Genes (4):
- BIN1 (bridging integrator 1): supportive (autosomal recessive, Orphanet) PMID:17676042
- RYR1 (ryanodine receptor 1): supportive (autosomal recessive, Orphanet) PMID:20839240
- SPEG (striated muscle enriched protein kinase): supportive (autosomal recessive, Orphanet) PMID:25087613
- TTN (titin): supportive (autosomal recessive, Orphanet) PMID:23975875

Disease: autosomal recessive centronuclear myopathy
Identifier: MONDO:0015705
